GO term: spinal cord motor neuron cell fate specification
Species: Caenorhabditis elegans
Database: Gene Ontology annotations
Description: The process in which a cell becomes capable of differentiating autonomously into a motor neuron in an environment that is neutral with respect to the developmental pathway.
Identifier: GO:0021520
Parent terms: is a neuron fate specification; part of spinal cord motor neuron differentiation
Aspect: biological process
Evidence codes: IEA electronic annotation

Genes annotated directly (1):
- ceh-12 (Homeobox domain-containing protein;Homeobox protein ceh-12): involved in, IEA
